PD171473
Homo sapiens, Probes & Drugs

Targets (6):
- ALOX15 (arachidonate 15-lipoxygenase): biochemical pActivity 4.7
- CYP3A4 (cytochrome P450 family 3 subfamily A member 4): biochemical pActivity 4.8
- HBB (hemoglobin subunit beta): biochemical pActivity 4.5
- LEF: biochemical pActivity 4.8
- MAPK1 (mitogen-activated protein kinase 1): biochemical pActivity 4.8
- TSHR (thyroid stimulating hormone receptor): biochemical pActivity 5.5
